PMC9574418-mmc6.xlsx-d28 K02 Vs WT down-ENSEMBL Id
Homo sapiens, Enrichr library Rummagene signatures

Study: PMC9574418
Set type: gene sets mined from supplementary tables of open-access papers
Resource: https://rummagene.com/

Labelled down (1095):
ABAT ABCA5 ABCB7 ABCD1 ABCD3 ABCF2 ABCF2-H2BK1 ABHD18 ABHD2 ACER3 ACOT9 ACSL1 ACSS2 ACTB ACTC1 ACTG1 ADAMTS12 ADGRG2 ADGRG4 AEN AFF2 AGBL4 AGMAT AHSA1 AIFM1
AK5 AKAP6 AKR1C1 AKR1C2 AKR1C3 AKR1C4 ALG10 ALG10B ALKAL2 ALS2CL AMER1 AMIGO2 AMOT AMPD3 ANAPC16 ANGPT1 ANKRD35 ANKRD6 ANO6 ANTXR2 ANXA1 ANXA3 AP1S2 APAF1 APCDD1
APEX2 APOL1 APOL2 APOO APOOL ARAF ARF4 ARHGAP21 ARHGAP4 ARHGEF6 ARHGEF9 ARL2BP ARL8B ARMCX2 ARMCX3 ARMCX4 ARMCX5 ARMCX5-GPRASP2 ARMCX6 ARRDC4 ASIC4 ATF7 ATG14 ATG4A ATP11C
ATP1A1 ATP1B1 ATP2B2 ATP2B3 ATP2B4 ATP6AP1 ATP6AP2 ATP7A ATP8B3 ATP9B ATRNL1 ATRX B3GALNT1 B3GNT2 BAIAP2L1 BCAP31 BCO2 BEND7 BEX1 BEX2 BEX3 BEX4 BIRC8 BLOC1S6 BMP6
BMP7 BPNT2 BRCC3 BRMS1L BTBD17 BUB3 C1GALT1C1 C1QL3 C2CD2L CA5B CACHD1 CADM1 CALB1 CALB2 CALHM5 CALM1 CALM2 CAMK2N1 CAMKK1 CAMKV CAP2 CASK CBR1 CCDC120 CCDC160
CCDC22 CCDC3 CCDC85A CCN2 CCNC CCND2 CCNG2 CCNI CCNQ CD164 CD99 CD99L2 CDC20 CDH2 CDHR3 CDK16 CDKL2 CDKL5 CDR2 CENPF CENPI CENPP CEP44 CEP63 CFAP221
CHD1L CHGA CHIC1 CHM CHRDL1 CHRNA2 CHST1 CHST15 CHSY3 CITED1 CLCN4 CLCN5 CLPP CLPTM1L CLU CMBL CMC4 CNIH1 CNKSR2 CNOT9 CNTNAP5 COL11A1 COL22A1 COLGALT1 COPRS
COX7B CPNE2 CPNE5 CPNE8 CPT1A CRB2 CRELD2 CSTF2 CTHRC1 CTNNA2 CTPS2 CUL1 CWF19L1 CX3CL1 CYP1B1 CYRIA DAB2 DACH2 DCAF12L1 DCAF12L2 DCAKD DCX DDC DDIT4 DDX3X
DEGS1 DENND11 DGKK DHFR DHFR2 DHRS4 DHRS4L1 DHRS4L2 DHX38 DIAPH2 DKC1 DKK2 DLG3 DMXL1 DNAH10 DNAH14 DNAJB1 DNAJB6 DNAJC15 DNAJC16 DNAJC25 DNAJC25-GNG10 DNAJC3 DNASE1L1 DOCK11
DOCK9 DPF3 DPH3 DPH3P1 DRC11 DRP2 DSTN DTD2 DTWD1 DUT DYNC2H1 DYNLT3 EBP ECHDC1 ECHDC2 EDA EDA2R EDN3 EFHD2 EFL1 EFNB1 EGFL6 EGFLAM EHBP1L1 EHD2
EHHADH EIF1AX EIF1AY EIF2AK2 EIF2AK4 EIF2S3 EIF2S3B EIF4E3 EIF4EBP2 ELK1 ELOVL2 ELOVL4 EMD ENPP2 ENTREP1 EOLA1 EOLA2 EPB41L5 EPDR1 EPHA2 ERCC6L ERICH3 ERMP1 ERO1A ERP44
ESYT2 EXOC6 EXOC6B EXOSC9 EYA1 F2R F8 FABP6 FABP7 FAH FAM120C FAM13B FAM156A FAM156B FAM199X FAM20A FAM20B FAM241A FAM3A FAM47E FAM47E-STBD1 FAM50A FBLN2 FBN2 FBXL20
FBXO17 FBXO27 FEZ2 FGD1 FGD3 FGF13 FHAD1 FITM2 FLNA FMO5 FMR1 FOCAD FOXJ1 FOXO1 FOXP4 FREM2 FRK FRMD6 FRMPD3 FRMPD4 FSIP2 FSTL1 FSTL4 FTSJ1 FUNDC1
FUNDC2 G6PD GABBR2 GABRA3 GALNT11 GALNT2 GALNT4 GAS1 GAS7 GCK GCLM GDF6 GDF7 GDI1 GDNF GEMIN8 GFY GINM1 GLP1R GLRA1 GLRA2 GLRX2 GMPS GNA11 GNAS
GNG12 GNL3L GNPTAB GNS GOLT1A GOLT1B GPALPP1 GPC3 GPHRA GPHRB GPKOW GPM6B GPR149 GPR173 GPRASP1 GPRASP2 GPX8 GRIA3 GRIP2 GRIPAP1 GSTM2 GTF3A GTF3C3 H6PD HACE1
HBEGF HCCS HDAC6 HDAC8 HDX HEPH HMGB3 HNRNPH2 HOMER2 HOPX HOXB3 HOXB4 HOXB6 HPCAL4 HPRT1 HPS1 HS6ST2 HSBP1L1 HSF2 HSP90B1 HSP90B2P HSPA14 HSPD1 HSPH1 HTATSF1
HUWE1 IDH3G IDS IER3IP1 IFNGR2 IGBP1 IGBP1C IGSF1 IGSF21 IGSF9 IKBKG IL13RA1 IL17D IMMP1L INCENP INPP5F INSIG1 INSM2 INTS6L IQCB1 IQSEC2 IRX3 ITGA6 ITGA7 ITGB1
ITIH3 JADE3 JMJD6 KANTR KCNA1 KCNC4 KCND1 KCNH4 KCNIP1 KCNMB2 KCNN1 KCNN3 KCNS1 KCTD20 KCTD3 KDELR1 KDELR2 KDM3A KDM5C KDM6A KIAA0319 KIAA1328 KIF11 KIF14 KIF17
KIF27 KIF2C KIF4A KIF4B KLF10 KLF13 KLF6 KLF8 KLHL13 KLHL15 KLHL4 KLHL5 KPNA4 L1CAM LAMB2 LAMP2 LANCL3 LAPTM4A LARP1B LARS2 LAS1L LDLRAD3 LEPR LETMD1 LGI4
LGR4 LHFPL2 LIFR LIMD1 LIMS2 LLPH LMBR1 LMBRD2 LMOD1 LMX1A LNP1 LPAR1 LPCAT1 LPL LRBA LRCH2 LRRC55 LRRC8C LRTM2 LYPD6 LYPLA1 MAGED1 MAGED2 MAGEL2 MAGIX
MANBA MAP3K13 MAP3K6 MAP7D2 MAVS MBOAT2 MBTPS2 MCTP1 MCTS1 MCU MDGA1 ME1 ME2 MECP2 MED14 MEGF6 MEST MGAT4A MID1 MID1IP1 MID2 MIMS2 MKI67 MLEC MMRN2
MOCS2 MORC4 MORF4L2 MOSPD1 MOSPD2 MPC2 MPP1 MPZL1 MRPS6 MSN MTERF2 MTHFD2L MTMR1 MTMR10 MTURN MYL12A MYL12B MYO10 MYO5C MZT1 NAA10 NACC2 NAE1 NBDY NCALD
NCKAP1 NDUFA1 NEB NECAB1 NECTIN3 NEDD4 NEGR1 NEK1 NEK9 NENF NEO1 NETO2 NEUROD4 NGEF NGFR NHS NHSL2 NIPA1 NIPAL2 NIPSNAP3A NIPSNAP3B NKAP NKAPD1 NKD1 NLGN3
NLGN4X NLGN4Y NMNAT3 NNAT NOM1 NONO NOS3 NOTCH2 NPC1 NPR3 NR2F1 NRAS NRIP3 NRN1 NSDHL NT5DC3 NTS NUBPL NUCB2 NUDT10 NUDT11 OCRL OFD1 OGA OGT
OLFM1 OPHN1 OR2L13 OR4F17 OR4F4 OR4F5 OSTC OTUD5 P2RY1 PABIR2 PABPC1L2B PABPC5 PAK3 PAPPA2 PAXIP1 PCDH11X PCDH11Y PCDH19 PCDHA10 PCDHA2 PCDHA6 PCDHA8 PCDHB15 PCDHGA1 PCDHGA11
PCDHGA2 PCDHGA8 PCDHGB4 PCDHGB5 PCGF5 PCSK1N PCYT1B PDCD4 PDE2A PDE3B PDGFRB PDHA1 PDIA4 PDK3 PDS5A PDZD2 PDZD4 PEAK1 PEG3 PELO PGF PGK1 PGM1 PGM3 PGRMC1
PHF6 PHKA1 PHKA2 PHLPP1 PHOSPHO2 PIGN PIGX PIK3CB PIM1 PIM2 PINK1 PIP4K2A PIR PJA1 PKDCC PKIB PLAAT1 PLAGL1 PLCB2 PLEKHA5 PLPPR1 PLPPR5 PLS3 PLSCR1 PLXNA3
PLXNB3 PLXNC1 PNCK PNMA3 PNMA5 POC1B-GALNT4 POGLUT3 POMGNT1 PORCN POSTN POU2F1 POU6F2 PPARG PPM1E PPM1H PPP1R17 PPP1R1A PPP1R3E PPP1R3F PPP2R3A PRAF2 PRDM16 PRDM8 PRDX1 PRDX4
PRELID3B PREX1 PRKAA2 PRKACB PRKCE PRKCI PRKRA PRNP PRRG3 PRRT4 PRRX1 PSMD1 PSMD10 PSMD11 PTCHD1 PTDSS1 PTEN PTER PTGER2 PTGES3 PTGFR PTGS2 PTP4A2 PTPRH PTPRN2
PTPRR PTPRZ1 PUM2 PURG PUS7L PWWP3B PWWP4 QPCT R3HDM2 RAB11FIP2 RAB11FIP5 RAB32 RAB33A RAB39B RAB3B RAB3D RAB40A RAB40AL RAB40B RAB9B RADX RAI14 RAI2 RALB RALGAPA2
RAP2C RASA1 RASEF RASSF3 RASSF4 RBBP7 RBFOX1 RBM10 RBM24 RBM3 RBM41 RBMX RBMX2 RBP4 REL REPS2 RESF1 RET RFC3 RFC5 RFX5 RGP1 RGS2 RGS6 RGS7
RHEB RILPL1 RIMKLA RNASEL RNF128 RNF145 RNF6 ROR2 RP2 RPH3A RPL36A RPL39 RPS24 RPS4X RPS6KA3 RPS6KA5 RPS6KA6 RPS6KC1 RRAGB RTL5 RTL8A RTL8B RTL8C RTL9 RUNDC3B
RYR1 S100A13 S100A4 SAMHD1 SAP30L SAT1 SCAF11 SCARA3 SCG5 SCML2 SCUBE3 SDCBP SDSL SEC11C SEC14L2 SEL1L3 SELENON SEMA5B SEPTIN6 SERINC5 SERPINB6 SERTM1 SETD3 SFRP1 SGPP2
SH3BGRL SH3BP4 SH3D19 SH3GL3 SH3KBP1 SHISAL1 SHROOM2 SIAH2 SIAH3 SIRAL2 SIX1 SIX4 SKIC2 SLC10A3 SLC12A2 SLC16A2 SLC17A7 SLC1A6 SLC25A13 SLC25A14 SLC25A40 SLC25A43 SLC25A44 SLC25A46 SLC25A5
SLC25A53 SLC26A8 SLC30A1 SLC31A1 SLC35A2 SLC35A4 SLC35F5 SLC35G2 SLC44A2 SLC5A3 SLC6A7 SLC6A8 SLC7A14 SLC7A3 SLC7A4 SLC9A6 SLC9A7 SLCO1A2 SLITRK3 SLITRK4 SMARCA1 SMARCB1 SMC1A SMIM10 SMIM10L1
SMIM10L2A SMIM10L2B SMO SMS SNX12 SNX3 SNX7 SOAT1 SOWAHC SOX13 SP140 SP140L SPAG16 SPARC SPATA13 SPATS2L SPOCK3 SPON1 SPRY3 SPTSSA SRL SSTR2 ST3GAL4 ST8SIA3 STAG2
STAR STAT6 STEAP3 STEEP1 STIM1 STK24 STK26 STOX1 STRA6 SURF4 SVIL SYAP1 SYDE2 SYN1 SYNPO2 SYP SYT9 SYTL5 TAB3 TACR1 TAF9B TAFAZZIN TATDN2 TBC1D1 TBC1D16
TBC1D25 TBC1D5 TBC1D8B TCEAL1 TCEAL3 TCEAL5 TCEAL8 TCEAL9 TCEANC TCP10L TENM1 TEX2 TFE3 TGFA TGFBR3 THOC2 THUMPD2 TIMM17B TLL1 TLX1 TLX3 TMCC3 TMEFF2 TMEM106B TMEM121
TMEM123 TMEM140 TMEM150C TMEM161B TMEM164 TMEM185A TMEM192 TMEM255A TMEM275 TMEM35A TMEM45A TMEM47 TMEM50A TMEM50B TMEM51 TMEM64 TMEM98 TMLHE TMOD3 TMSB15A TMSB4X TMTC1 TNC TNFAIP2 TOMM34
TOP2A TOX2 TP53BP2 TP53I11 TP53INP1 TPM1 TPP2 TPST2 TPX2 TRABD2B TRAPPC2 TRAPPC8 TRIM21 TRIM27 TRMT2B TRNP1 TRO TRPV2 TSC22D3 TSEN54 TSGA10IP TSPAN13 TSPAN14 TSPAN6 TSPAN7
TSPAN9 TSPYL2 TSR2 TTN TTR TUSC3 TVP23A TXLNG TXN TXNIP TXNL4B UBA1 UBE2A UBE2D1 UBE2E2 UBE2T UBE3C UBL4A UBR7 UFM1 UNKL UPF3B UPRT UQCRB URI1
USP11 USP16 USP25 USP46 USP9X UTP14A UTP14C UTP18 UXT VAMP7 VBP1 VPS13A VPS36 VSTM2A VWC2 WASHC4 WDR13 WDR44 WDR45 WDR49 WDR70 WDTC1 WFDC1 WFS1 WLS
WNK3 WWP1 XAF1 XDH XIAP XK XPOT YAP1 YIPF6 ZBBX ZBTB33 ZC3H12B ZC4H2 ZCCHC12 ZCCHC18 ZCCHC2 ZCRB1 ZDHHC15 ZDHHC20 ZDHHC9 ZFAND1 ZFP3 ZFP69 ZFP82 ZFX
ZMAT1 ZMPSTE24 ZMYM3 ZNF280C ZNF449 ZNF467 ZNF486 ZNF506 ZNF557 ZNF558 ZNF583 ZNF679 ZNF703 ZNF711 ZNF722 ZNF735 ZNF770 ZNF839 ZNF880 ZNRF2
